Lactic Aciduria due to D-Lactic Acid
Rattus norvegicus, Rat Genome Database disease ontology annotations

DLACD is caused by homozygous mutation in the LDHD gene on chromosome 16q23. (OMIM)

Identifier: DOID:9000653
Synonyms: DLACD; D-LACTIC ACIDURIA; D-lactic aciduria with gout; LDHD-RELATED CONDITION
Parent terms: is a inherited metabolic disorder
Evidence codes: ISO sequence orthology

Genes annotated directly (1):
- Ldhd (lactate dehydrogenase D): ISO from ClinVar PMID:25741868 | susceptibility, ISO from OMIM
